Organism: Homo sapiens
Source: Harmonizome dataset DisGeNET Gene-Disease Associations
Set type: disease
Association: gene-disease associations curated from genetic association studies
Measurement: genetic association by data aggregation from genome-wide association and other genetic association studies

Genes (61):
CCS, CEP89, CHKB, COA3, COA5, COA6, COA7, COA8, COX10, COX14, COX15, COX16, COX17, COX18, COX19, COX20, COX4I1, COX4I2, COX5A, COX6A1, COX6A2, COX6B1, COX7A1, COX8A, COXFA4,
CPOX, EHHADH, ETHE1, FARS2, FASTKD2, GAA, GBE1, GFM2, HADHA, HNRNPU, KLC1, LRPPRC, MRPL44, MRRF, MT-CO1, MT-CO2, MT-CO3, OPA1, OTOA, PET100, PET117, PINK1, PLCE1, PTGS1, PTGS2,
SCO1, SCO2, SIRT1, SIRT3, SIRT4, SLC25A20, SOD1, STXBP1, SURF1, TACO1, UCN

Gene list: Cytochrome-C Oxidase Deficiency
Link: https://www.disgenet.org/browser/0/1/0/C0268237
